GO term: pericardium development
Species: Bos taurus
Database: Gene Ontology annotations
Description: The process whose specific outcome is the progression of the pericardium over time, from its formation to the mature structure. The pericardium is a double-walled sac that contains the heart and the roots of the aorta, vena cava and the pulmonary artery.
Identifier: GO:0060039
Parent terms: is a epithelium development; part of heart development
Child terms with annotated genes: pericardium morphogenesis (4); visceral serous pericardium development (1)
Aspect: biological process
Evidence codes: IEA electronic annotation

Genes annotated directly (1):
- NKX2-6 (NK2 homeobox 6): involved in, IEA

Further genes annotated to more specific terms (5):
- BMP7 (bone morphogenetic protein 7)
- FLRT3 (fibronectin leucine rich transmembrane protein 3)
- NOTCH1 (notch receptor 1)
- TBX20 (T-box transcription factor 20)
- WT1 (WT1 transcription factor)
